# RNA lariat debranching enzyme activator activity

Organism: Caenorhabditis elegans
Source: Gene Ontology annotations
Aspect: molecular function
Evidence codes: IBA biological aspect of ancestor

Binds to and increases the activity of an RNA lariat debranching enzyme.

Genes annotated directly (1):
- cwf-19L1 (CWF19-like protein 1 homolog): enables, IBA

Identifier: GO:0061632
Parent terms: is a ribonuclease activator activity
